# positive regulation of transcription by RNA polymerase I

Organism: Homo sapiens
Source: miEAA, miRPathDB GO Biological process mature

microRNAs (7):
- hsa-miR-125b-5p
- hsa-miR-744-5p
- hsa-let-7b-5p
- hsa-miR-16-5p
- hsa-miR-381-3p
- hsa-miR-199a-3p
- hsa-miR-125a-5p
